interstitial lung diseases
Homo sapiens, Harmonizome dataset GAD Gene-Disease Associations

disease cluster belonging to disease group immune (Genetic Association Database)

Set type: disease
Association: gene-disease associations curated from genetic association studies
Measurement: genetic association by data aggregation from genome-wide association and other genetic association studies

Genes (12):
- TNF (tumor necrosis factor)
- IL6 (interleukin 6)
- IL12A (interleukin 12A)
- IL10 (interleukin 10)
- IL4R (interleukin 4 receptor)
- IL1RN (interleukin 1 receptor antagonist)
- IL1R1 (interleukin 1 receptor type 1)
- IL1A (interleukin 1 alpha)
- IL4 (interleukin 4)
- IL2 (interleukin 2)
- TGFB1 (transforming growth factor beta 1)
- IFNG (interferon gamma)
